Organism: Homo sapiens
Source: Probes & Drugs

Targets (5):
- ITPR1 (inositol 1,4,5-trisphosphate receptor type 1): antagonist
- ITPR2 (inositol 1,4,5-trisphosphate receptor type 2): antagonist
- ITPR3 (inositol 1,4,5-trisphosphate receptor type 3): antagonist
- P2RX7 (purinergic receptor P2X 7): antagonist; biochemical pActivity 7.4
- TRPM4 (transient receptor potential cation channel subfamily M member 4): agonist; biochemical pActivity 5.7

Compound: decavanadate
